# MP_SMALL_GONIAL_BONE

Organism: Mus musculus
Source: MSigDB 2026.2.Mm, Mammalian Phenotype Ontology

reduced size of the investing bone that lies on the surface of the malleus

Members (6):
- Fgfr1 (fibroblast growth factor receptor 1)
- Foxc2 (forkhead box C2)
- Gas1 (growth arrest specific 1)
- Nkx3-2 (NK3 homeobox 2)
- Tbx1 (T-box 1)
- Tshz1 (teashirt zinc finger family member 1)

Exact source: MP:0030125
